# FPR1 -> Cytoskeleton Signaling

Organism: Homo sapiens
Source: Enrichr library Elsevier Pathway Collection
Set type: genes taking part in a curated pathway
Resource: http://www.transgene.ru/disease-pathways/

Genes (22):
FPR1, ITPR1, WAS, ROCK1, FPR3, LYN, CDC42, SYK, VAV1, LAT2, PLCB1, PIK3CG, RHOA, GNAI2, SHC1, GRB2, IQGAP1, ANXA5, PLCG1, FPR2, PRKCA, RAC1
